Organism: Homo sapiens
Source: Enrichr library Azimuth 2023
Set type: marker genes of a cell type
Resource: https://azimuth.hubmapconsortium.org/

Genes (9):
CCL22, CCR7, CD83, CERS6, ENOX1, KDM2B, KIF2A, LAMP3, SLCO5A1

Gene set: Adipose-L2-hmDC
